Organism: Rattus norvegicus
Source: Alliance of Genome Resources disease annotations
Evidence codes: IEP expression pattern

Associated genes (2):
- Il10 (interleukin 10): marker, IEP PMID:19343192
- mt-Cytb (cytochrome b, mitochondrial): marker, IEP PMID:6215275

Disease: thyrotoxicosis
A thyroid gland disease that is characterized by excess thyroid hormone.
Identifier: DOID:7997
Synonyms: thyrotoxicoses
Parent terms: is a hyperthyroidism
